GOBP_RESPONSE_TO_MOLECULE_OF_BACTERIAL_ORIGIN
Homo sapiens, MSigDB 2026.2.Hs, GO biological process

response to molecule of bacterial origin

Exact source: GO:0002237

Members (314):
IL18 EFNB2 LILRB2 MPO MIR17 IL1B SASH1 GPR31 NOS1 PAF1 JAK2 HSP90AA1 PF4 CD6 CD68 CSF2RB CCL28 INAVA GBP5 TLR4 MIR223 PTAFR EDN1 TLR2 ZC3H12A
GCH1 IL36G FCAR ABCC8 MIR766 CXCL9 TREM2 RELA CAMP CYP1A1 MIR140 HMGCS2 LACRT JUND NR1D1 VIM NR1H4 NLRP3 SHPK S100A7 DEFB114 CASP3 NR1H3 LOXL1 BMP6
CASP8 GSTP1 NFKB1 CEBPE IRAK2 FOXP3 ADAMTS13 IL38 IRAK3 SCGB1A1 F2R ALAD WNT5A CDK19 LYN LGALS9 MYD88 MAPK14 IL6 NR1I2 IL37 PENK MGST2 EDNRB OTUD5
HPGD ERBIN SELENOS MMP9 FGFR2 DAB2IP TNFRSF1A VCAM1 MIR105-1 CXCL5 HADHB ATP4B MAPK8 LDOC1 KMO NQO1 TICAM2 TLR6 CSF2 PALM3 XBP1 TNF ASS1 PRPF8 MEF2C
CCL27 LCN2 MAPKAPK3 HCK NR4A1 LIAS PCK2 MTDH SIGIRR IL36RN TRIM41 NFKBIB MIR19B1 NOCT IL13 BTK TAB2 TRIM5 HAVCR2 TRIB1 MIR433 IL36A IRF5 SCIMP PDCD4
CD55 HMGB1 RHOA TNFRSF11A MIR20A CTR9 FOXP1 MAPKAPK2 CASP7 MMP8 SLC7A5 SELP IL23R SLC11A1 ALPL EPHB2 PPARD PLSCR3 PLSCR4 MIR142 LBP OPRK1 E2F1 AKAP8 CX3CR1
PRKCE TIRAP FASLG NUGGC TLR1 CHMP5 TRAF6 MALT1 CACTIN PLCG2 SELE SRR ZFP36 IL18BP STAP1 CASP1 TNFAIP3 SNCA CCL2 CXCL6 NFKB2 HMGB2 GNRH1 PPBP CNR2
CCR5 CD180 PPM1E DEFB124 AXL TICAM1 IL18R1 C4B SMAD6 CCR7 IL18RAP IL1A SSC5D FMO1 NFKBIL1 GATA1 SCARB1 REN FGF10 TNIP1 MIR21 NOD2 MIF DIO2 B2M
GBP3 CITED1 FER MIR128-1 NLRP7 SLC22A4 TNIP3 S100A14 CXCL13 BDKRB1 RARA CYP27B1 LILRB1 CSF3 RPS6KA3 CXCL10 IFNAR1 PRKCA UPF1 MIR342 MIR146A SERPINE1 NOTCH1 PLAA PRDX3
ADAM17 HDAC5 CARD16 PF4V1 MIR187 LTF ARID5A DEFB118 IRGM MMP3 CYRIB GIT1 MAP2K3 CD24 CXCL2 CTSG CXCL8 CD14 FBXO3 TNFRSF1B IL36B PELI1 PTPN11 BPI CD36
IL24 CASP9 SLPI IL12A CX3CL1 PDE4B TLR9 RAC1 PYCARD HNRNPA0 FOS CARD17P AKAP12 SBNO2 CEBPB TSPO TAC1 CLDN1 NOS3 TRIM6 GHSR ACOD1 NFKBIZ GSK3B IL10
GSK3A CD200 CAPN2 XIAP PTPN6 TBXA2R CPS1 AHR TNFSF4 GBP2 PABPN1 SOD2 MIR19A SMAD3 S100A8 ADAM9 BCL10 NOS2 FZD5 IRAK1 PTPN22 SPI1 DEFB131A LY86 IRAK4
LILRA2 MIR224 LTA TLR10 SIRPA TNIP2 CDC73 GFI1 LY96 EPO IL10RA ABCA1 CARD8 ANKRD1
